Organism: Homo sapiens
Source: Enrichr library Virus-Host PPI P-HIPSTer 2020
Set type: human proteins that interact, or are predicted to interact, with a virus or viral protein
Resource: http://phipster.org/

Genes (58):
- UBD (ubiquitin like modifier D)
- YWHAE (tyrosine 3-monooxygenase/tryptophan 5-monooxygenase activation protein epsilon)
- YWHAZ (tyrosine 3-monooxygenase/tryptophan 5-monooxygenase activation protein zeta)
- TERF2 (telomeric repeat binding factor 2)
- GRK2 (G protein-coupled receptor kinase 2)
- SRC (SRC proto-oncogene, non-receptor tyrosine kinase)
- CD8A (CD8 subunit alpha)
- GSK3B (glycogen synthase kinase 3 beta)
- B2M (beta-2-microglobulin)
- HSPA5 (heat shock protein family A (Hsp70) member 5)
- NFKB1 (nuclear factor kappa B subunit 1)
- LILRB1 (leukocyte immunoglobulin like receptor B1)
- MSN (moesin)
- IGSF8 (immunoglobulin superfamily member 8)
- ERBB2 (erb-b2 receptor tyrosine kinase 2)
- YWHAQ (tyrosine 3-monooxygenase/tryptophan 5-monooxygenase activation protein theta)
- ARHGEF4 (Rho guanine nucleotide exchange factor 4)
- STAT3 (signal transducer and activator of transcription 3)
- YWHAG (tyrosine 3-monooxygenase/tryptophan 5-monooxygenase activation protein gamma)
- AP2A1 (adaptor related protein complex 2 subunit alpha 1)
- GRB2 (growth factor receptor bound protein 2)
- EP300 (EP300 lysine acetyltransferase)
- UBC (ubiquitin C)
- TRIM21 (tripartite motif containing 21)
- CTNNB1 (catenin beta 1)
- ENO1 (enolase 1)
- YWHAB (tyrosine 3-monooxygenase/tryptophan 5-monooxygenase activation protein beta)
- PSMB9 (proteasome 20S subunit beta 9)
- ITGA4 (integrin subunit alpha 4)
- EZR (ezrin)
- EGFR (epidermal growth factor receptor)
- TRIB3 (tribbles pseudokinase 3)
- FN1 (fibronectin 1)
- CDK2 (cyclin dependent kinase 2)
- CSNK2A1 (casein kinase 2 alpha 1)
- THBS1 (thrombospondin 1)
- LGALS1 (galectin 1)
- TERF1 (telomeric repeat binding factor 1)
- BAG3 (BAG cochaperone 3)
- NPM1 (nucleophosmin 1)
- STAT1 (signal transducer and activator of transcription 1)
- SFN (stratifin)
- YWHAH (tyrosine 3-monooxygenase/tryptophan 5-monooxygenase activation protein eta)
- PIK3R1 (phosphoinositide-3-kinase regulatory subunit 1)
- VCAM1 (vascular cell adhesion molecule 1)
- TARS1 (threonyl-tRNA synthetase 1)
- SUMO1 (small ubiquitin like modifier 1)
- PSMB6 (proteasome 20S subunit beta 6)
- SUMO2 (small ubiquitin like modifier 2)
- APP (amyloid beta precursor protein)
- BRCA1 (BRCA1 DNA repair associated)
- SQSTM1 (sequestosome 1)
- ATM (ATM serine/threonine kinase)
- KIR3DS1 (killer cell immunoglobulin like receptor, three Ig domains and short cytoplasmic tail 1)
- HLA-A (major histocompatibility complex, class I, A)
- LILRB2 (leukocyte immunoglobulin like receptor B2)
- ERBB3 (erb-b2 receptor tyrosine kinase 3)
- RELA (RELA proto-oncogene, NF-kB subunit)

Gene set: Norovirus Hu/GII-4/CGMH10/2006/TW major viral capsid protein (gene: VP1)
